Organism: Homo sapiens
Source: Enrichr library lncHUB lncRNA Co-Expression
Set type: genes whose expression correlates most with the named gene across public RNA-seq samples
Resource: https://amp.pharm.mssm.edu/lnchub/

Genes (100):
MGAT4D OR7A17 CAMK2G CHN1 PRAMEF18 EXD1 ZBTB7A OR6C75 GARIN3 DDN SLC12A5 OR6Y1 FBXW12 NRGN GRIN2B DEFB116 OR51V1 SLC36A3 FSCB TACR2 ASIC5 TAS2R39 CBLL2 PROP1 LRTM3
KCNV1 IQCM GRIN1 C20orf173 GSTT4 KALRN OR4D9 PTPN5 PRR23B SPAM1 RBFOX1 CREG2 TEX50 EIF5B TRIM75 OR12D3 OR1A1 RBFOX3 OR10G3 KCNS2 MCHR2 ZNF91 OR1N2 CAMK2A PACSIN1
NCDN SLC35G3 SNCB ADAM30 CCSER1 CCT8L2 MYT1L GALNTL5 VSNL1 PRKCG CATSPER4 PHF24 ANKRD30BL SMIM36 DAOA CACNG8 CYP46A1 ZIM3 SLC17A7 FAM47A OR10K2 TMPRSS12 TAMM41 SNAP25 CACNA1E
OR4K2 NLRP13 HTR5A OR10J5 CAMKV OR2B3 OR6S1 OR6C65 OR9Q1 OR5AC2 HIPK4 SMIM43 SAMD5 SCN2B PHYHIP CD200R1L SLC19A4P SLC6A7 TERB1 FAM186A OR10W1 KCNA1 ENC1 PHF14 SULT4A1

Set: LINC01289
